# lymphatic system disease

Organism: Homo sapiens
Source: Harmonizome dataset GWASdb SNP-Disease Associations
Set type: disease
Association: gene-disease associations by manual GWAS curation
Measurement: genetic association by data aggregation from genome-wide association and other genetic association studies

An immune system disease that is located_in the lymphatic system. (Human Disease Ontology, DOID_75)

Genes (123):
ITPKC, BLK, FCGR2A, CSMD1, PREX1, KCNN2, CENPU, SLC35F5, IRF8, IL1RAP, TECRL, ATP5MF, ZSCAN25, BUD31, SLC39A11, MED30, HLA-DRA, LDLRAD3, SGCD, NAALADL2, CADPS, DNM3, PRKAB1, PELI1, ZFHX3,
SLC39A13, GCOM1, CLEC3A, PTCD1, ZNF655, TFCP2, TMEM233, TANC2, ZNF717, MLIP, CD40, CASK, RIMS2, KCNK3, CACNA2D4, ERC2, HLA-DQB1, NCK2, TLL1, VIL1, DELEC1, FHIT, RAB4B, SMC5, RAPGEF1,
FSTL4, BTBD1, LOC100130301, HLA-DOB, SNRPA, ROBO1, SHC4, LOC100287329, PPM1L, PXDNL, DDX60L, ZNF536, CLCN3, LOC285692, ITFG1, DAB1, EBF2, DLG2, PROKR2, ITPR2, MKLN1, ROR2, HLA-DQA2, RBP2, COL4A2,
HNF1B, NUMBL, TSBP1, PDGFD, ERBB4, RELN, NEB, RDH16, GABRR1, TTC1, EGLN2, MYRIP, CADM1, HS6ST3, HLA-DQB2, HEG1, DLK1, MAD1L1, LOC100507291, ARPP21, ERAP1, FLT1, HCG23, BMPER, EPB41L4B,
ALDH1A2, HNRNPA3, PRKN, PTPN4, HEATR5B, PRICKLE1, FILIP1L, LINC01630, SCGN, MTCH2, ZFPM2, FAM184A, CLEC4A, NCOA5, KLC1, CARMIL1, SLC6A6, EDIL3, CCDC186, SEMA3E, HRH2, TDRD1, FAM167A

Link: http://jjwanglab.org/gwasdb/gwasdb2/gwasdb2/go_trait/DOID:75
